KEGG_MEDICUS_REFERENCE_MRNA_EXPORT_TO_THE_CYTOPLASM
Homo sapiens, MSigDB 2026.2.Hs, KEGG MEDICUS pathways

Pathway Definition from KEGG: mRNA+EJC == TREX+SR+CFIm+ZC3H3+PABPN1 -- (NXF1+NXT1) -> mRNP. mRNA export to the cytoplasm. Pathway ID: N01995. Pathway type: Reference. Pathway class: nt06547 Spliceosome.

Exact source: N01995

Members (47):
THOC1, HNRNPA2B1, HNRNPH1, HNRNPH2, EIF4A3, RBMX, NUDT21, RPS23, PABPN1, RBM8A, HNRNPU, THOC6, NXF1, ZC3H3, NXT2, CASC3, ACIN1, HNRNPDL, HNRNPK, SRSF1, SYNCRIP, MAGOH, HNRNPM, SAP18, THOC2,
MAGOHB, PNN, ALYREF, DDX39B, HNRNPD, PCBP2, THOC3, CPSF6, FUS, HNRNPR, NCBP1, THOC7, SRSF7, RNPS1, NCBP2, HNRNPA1, PCBP1, HNRNPC, THOC5, HNRNPL, NXT1, HNRNPA3
